Organism: Drosophila melanogaster
Source: FlyBase phenotype annotations (phenotypic class, or the anatomical structure affected)

Genes whose perturbation gives this phenotype (9):
- foxo (forkhead box, sub-group O): foxo<25> PMID:20346676
- dpn (deadpan): dpn<7> (somatic clone) PMID:23056424
- per (period): per<01> (larval stage) PMID:33763414
- tll (tailless): tll<1> (somatic clone) PMID:19084514; tll<l49> (somatic clone) PMID:19084514
- Rx (Retinal Homeobox): Rx<10155> (P-stage, somatic clone) PMID:27455861; Rx<10155> (embryonic stage) PMID:27455861; Rx<10155> (somatic clone, third instar larval stage) PMID:27455861
- Spt5 (Spt5): Spt5<Δ> (decreased number, somatic clone) PMID:39445331
- spt4 (spt4): spt4<Δ> (somatic clone) PMID:39445331
- ana2 (anastral spindle 2): ana2<169> (larval stage, increased number) PMID:21920316
- bun (bunched): bun<M15> PMID:19328837

Phenotype: neuroblast MBp
Neuroblast that is the precursor to the Kenyon cells (Kunz et al., 2012). There are four of these per hemisphere and they each arise from a distinct neuroectodermal progenitor and produce morphologically distinct primary lineages (Kunz et al., 2012). They continue to divide from the embryonic to the late pupal stage (Lee et al., 1999; Kunz et al., 2012). All four produce largely identical lineages postembryonically (Ito et al., 2013; Yu et al., 2013), sequentially producing gamma, alpha'/beta' and alpha/beta Kenyon cells (Lee et al., 1999; Kunz et al., 2012). In the adult, each lineage remains distinct within the calyx and pedunculus, but the axons reorganize and intermingle within the lobes (Li et al., 2020).
Identifier: FBbt:00007113
Synonyms: MB-Nb; MBNB; MBp1-4; mushroom body neuroblast; neuroblast MB; neuroblast MBp
Parent terms: is a protocerebral neuroblast
